Pathway: COPI-mediated anterograde transport
Species: Rattus norvegicus
Database: Reactome, Enrichment Map gene sets
Identifier: 10186679
Note: members projected from human orthologs

Genes (81):
Actr10 Actr1a Ank1 Arcn1 Arf1 Arf3 Arf4 Arf5 Arfgap1 Arfgap2 Arfgap3 Bet1 Bet1l Capza1 Capza2 Capza3 Capzb Cd55 Cd59b Cog1 Cog2 Cog3 Cog4 Cog5 Cog6
Cog7 Cog8 Copa Copb1 Copb2 Cope Copg1 Copg2 Copz1 Copz2 Dctn1 Dctn2 Dctn3l1 Dctn4 Dctn5 Dctn6 Dync1h1 Dync1i1 Dync1i2 Dync1li1 Dync1li2 Dynll1 Dynll2 Folr1 Gbf1
Golga2 Golgb1 Gorasp1 Gosr1 Gosr2 Ins1 Kdelr1 Kdelr2 Kdelr3 Napa Napb Napg Nsf Rab1a Rab1b Spta1 Sptan1 Sptb Sptbn1 Sptbn2 Sptbn4 Sptbn5 Stx5 Tmed10 Tmed2
Tmed3 Tmed7 Tmed9 Tmem115 Uso1 Ykt6
